# clathrin coat

Organism: Homo sapiens
Source: miEAA, miRPathDB GO Cellular component mature

microRNAs (3):
- hsa-miR-16-5p
- hsa-miR-1-3p
- hsa-miR-34a-5p
